# T24

Organism: Homo sapiens
Source: Harmonizome dataset CCLE Cell Line Gene Expression Profiles
Set type: cell line
Association: gene-cell line associations by differential expression of gene across cell lines
Measurement: gene expression by microarray

High expression (99):
- HRAS (HRas proto-oncogene, GTPase)
- LOC100506271 (uncharacterized LOC100506271)
- CENPB (centromere protein B)
- ARFRP1 (ARF related protein 1)
- PRC1 (protein regulator of cytokinesis 1)
- KIAA1549L (KIAA1549 like)
- PICSAR (P38 inhibited cutaneous squamous cell carcinoma associated lincRNA)
- CLDN11 (claudin 11)
- TUBB4B (tubulin beta 4B class IVb)
- NALCN (sodium leak channel, non-selective)
- POLR2L (RNA polymerase II, I and III subunit L)
- ELK3 (ETS transcription factor ELK3)
- DYNLT2 (dynein light chain Tctex-type 2)
- RIC8A (RIC8 guanine nucleotide exchange factor A)
- SNRNP25 (small nuclear ribonucleoprotein U11/U12 subunit 25)
- SNRPB (small nuclear ribonucleoprotein polypeptides B and B1)
- PSMC3 (proteasome 26S subunit, ATPase 3)
- TPX2 (TPX2 microtubule nucleation factor)
- SACK1D (scaffolding CK1 anchoring protein D)
- HAGLR (HOXD antisense growth-associated long non-coding RNA)
- BANF1 (barrier to autointegration nuclear assembly factor 1)
- AHNAK (AHNAK nucleoprotein)
- ANKRD50 (ankyrin repeat domain 50)
- DLG1 (discs large MAGUK scaffold protein 1)
- DTD1 (D-aminoacyl-tRNA deacylase 1)
- SYDE1 (synapse defective Rho GTPase activating protein 1)
- ELFN2 (extracellular leucine rich repeat and fibronectin type III domain containing 2)
- TSSC4 (tumor suppressing subtransferable candidate 4)
- SMR3B (submaxillary gland androgen regulated protein 3B)
- HPRT1 (hypoxanthine phosphoribosyltransferase 1)
- TPD52L2 (TPD52 like 2)
- IDH3G (isocitrate dehydrogenase (NAD(+)) 3 non-catalytic subunit gamma)
- TOMM34 (translocase of outer mitochondrial membrane 34)
- NPHS1 (NPHS1 adhesion molecule, nephrin)
- CST13P (cystatin 13, pseudogene)
- SMTN (smoothelin)
- RANGAP1 (Ran GTPase activating protein 1)
- TTBK2 (tau tubulin kinase 2)
- PANK2 (pantothenate kinase 2)
- PSMD9 (proteasome 26S subunit, non-ATPase 9)
- TAF9B (TATA-box binding protein associated factor 9b)
- CELA2A (chymotrypsin like elastase 2A)
- CPNE1 (copine 1)
- ILK (integrin linked kinase)
- BCAR1 (BCAR1 scaffold protein, Cas family member)
- CDC20 (cell division cycle 20)
- WSCD1 (WSC domain sialate O sulfotransferase 1)
- PURA (purine rich element binding protein A)
- PLK1 (polo like kinase 1)
- HOXD4 (homeobox D4)
- HAUS7 (HAUS augmin like complex subunit 7)
- AMELX (amelogenin X-linked)
- UBE2A (ubiquitin conjugating enzyme E2 A)
- NAP1L4 (nucleosome assembly protein 1 like 4)
- NUP50 (nucleoporin 50)
- TGM2 (transglutaminase 2)
- STX2 (syntaxin 2)
- COMMD4 (COMM domain containing 4)
- TUBA1B (tubulin alpha 1b)
- BNC1 (basonuclin zinc finger protein 1)
- ZW10 (zw10 kinetochore protein)
- SLC66A1LP (solute carrier family 66 member 1 like, pseudogene)
- RBL1 (RB transcriptional corepressor like 1)
- E2F7 (E2F transcription factor 7)
- ENO1 (enolase 1)
- ESM1 (endothelial cell specific molecule 1)
- CCNB2 (cyclin B2)
- HOXD1 (homeobox D1)
- IFT46 (intraflagellar transport 46)
- KRTAP4-9 (keratin associated protein 4-9)
- CBL (Cbl proto-oncogene)
- PRR16 (proline rich 16)
- AAR2 (AAR2 splicing factor)
- LOC401442 (uncharacterized LOC401442)
- SNPH (syntaphilin)
- NTAN1 (N-terminal asparagine amidase)
- WNK4 (WNK lysine deficient protein kinase 4)
- MROH2B (maestro heat like repeat family member 2B)
- XRN2 (5'-3' exoribonuclease 2)
- TCF19 (transcription factor 19)
- VMO1 (vitelline membrane outer layer 1 homolog)
- SNX5 (sorting nexin 5)
- DYNLRB1 (dynein light chain roadblock-type 1)
- APAF1 (apoptotic peptidase activating factor 1)
- C1GALT1C1 (C1GALT1 specific chaperone 1)
- ABCG8 (ATP binding cassette subfamily G member 8)
- LY6K (lymphocyte antigen 6 family member K)
- CDH4 (cadherin 4)
- B4GALNT4 (beta-1,4-N-acetyl-galactosaminyltransferase 4)
- DNAAF9 (dynein axonemal assembly factor 9)
- TRIM7 (tripartite motif containing 7)
- HNRNPUL2 (heterogeneous nuclear ribonucleoprotein U like 2)
- GNB1L (G protein subunit beta 1 like)
- RPL10 (ribosomal protein L10)
- STAU1 (staufen double-stranded RNA binding protein 1)
- RIMS1 (regulating synaptic membrane exocytosis 1)
- SAMHD1 (SAM and HD domain containing deoxynucleoside triphosphate triphosphohydrolase 1)
- ELMO2 (engulfment and cell motility 2)
- FOXL1 (forkhead box L1)

Low expression (198):
C6orf58, APOL5, LRRC10B, CCL27, CCR4, ASIC2, GNGT2, LIPF, FGFR3, NUDT17, LOC285423, CETN1, CCL16, SRD5A3, RAD21-AS1, LOC155060, LOC100505920, A1BG-AS1, LOC284578, DNM3, AIFM3, C9orf163, LOC100505515, TBXAS1, HCRT,
BSN, KCNB2, ZNF354C, DEFB124, CAGE1, ACOT13, TBXT, SAGE1, SLC10A2, INMT, CLECL1, SRP9, FLG2, AGRP, SPINK7, SLC14A2, SFRP4, HS3ST2, CAPN13, IRAG2, IL1RAPL1, KRT76, KDM6B, GAS8-AS1, ENPP3,
AFM, CA14, FLJ32955, C7orf33, GPR12, ZNF333, CD1B, ERN1, PHYHD1, KCNQ1OT1, LRFN1, RXRG, RNF208, TP63, ADCY5, HRG, CCL13, RNASE2, AMBN, NT5M, SLC29A2, CRCT1, TMEM63C, C1orf116, LOC283194,
CD160, ENTREP2, DRAXIN, CXCL13, KCNJ9, RTL9, MRPS21, GRID1, CIMIP2B, ZFR2, GDF2, SPATA32, RASGEF1B, SMR3A, LINGO3, USP2, CFAP73, PLEKHG6, GPRC5D, SMIM24, ALDH1A2, CCDC13, PDHA2, SLC52A1, POU2AF1,
RASL11B, NKD2, LOC400940, ARL9, MYO1A, NKX2-1, LDB3, SGSM1, TYW3, TRPV1, ZGLP1, LOC100507156, PRPH, CD300LG, COLCA1, DEFB118, SASH3, TDRD10, LOC645188, CRMP1, TRAPPC6A, DYNC1I1, SNHG5, CD300LB, SELPLG,
ARC, MIB2, SMCO1, SPATA12, ITGAM, CHI3L2, NRIP2, GABRB2, SLIT3, ZNF257, IPCEF1, SH2D2A, WHRN, OR52A1, CCDC62, TEX15, GSE1, SMCP, VSIG4, RBM11, IL19, CIDEB, HAO2, CYSLTR2, DRC11,
KCNF1, AAA1, GARIN4, CSN2, HSPB6, RCVRN, C3orf36, KLHDC7B, UGT1A8, FZD9, TSPEAR-AS2, C6orf52, LOC339685, ATP6V1G2, CYP11B1, LOC729164, C16orf46, ID2, TMEM143, SPRR2C, COL19A1, SULT1C4, COLEC11, SYNE4, NINJ2,
GJB3, MAT1A, CLIP3, PPY2P, NTF3, NDST3, CALCR, LINC00173, CNTNAP2, NPR1, TSSK4, CFAP126, LOC100505711, DAB1, DAND5, SSX1, H1-1, TDO2, C6orf15, SLC22A23, MASP1, SRY, AIF1
